# methylcrotonoyl-CoA carboxylase complex

Organism: Gallus gallus
Source: Gene Ontology annotations
Aspect: cellular component
Evidence codes: IBA biological aspect of ancestor; IEA electronic annotation

A protein complex capable of methylcrotonoyl-CoA carboxylase activity. In mammals, it is a mitochondrial complex comprising a dodecamer of 6 alpha and 6 beta subunits: MCCC-alpha has a covalently bound biotin essential for the ATP-dependent carboxylation; MCCC-beta possesses carboxyltransferase activity which presumably is essential for binding to 3-methylcrotonyl-CoA.

Genes annotated directly (3):
- MCCC1 (methylcrotonoyl-CoA carboxylase 1): part of, IEA
- MCCC2 (methylcrotonoyl-CoA carboxylase 2): part of, IBA; IEA
- MCCC2L (methylcrotonoyl-Coenzyme A carboxylase 2-like): part of, IBA

Identifier: GO:1905202
Parent terms: is a catalytic complex
